Sertoli Cells Dysfunction Causes Male Infertility
Homo sapiens, Enrichr library Elsevier Pathway Collection

Set type: genes taking part in a curated pathway
Resource: http://www.transgene.ru/disease-pathways/

Genes (32):
ACE, AR, CAMK4, CFTR, CREB1, CREM, EGFR, FHL5, FSHR, GNAQ, GNAS, ITPR1, LDHA, LDHC, MAP2K1, MAP2K2, MAPK1, MAPK3, OCLN, PRM1, PRM2, PTGS2, RAF1, RASGRF1, RASGRP1,
SHBG, SRC, SRD5A2, TESK1, TJP1, TNP1, TNP2
